# infant botulism

Organism: Homo sapiens
Source: Harmonizome dataset DISEASES Text-mining Gene-Disease Association Evidence Scores
Set type: disease
Association: gene-disease associations from automated text-mining of biomedical literature
Measurement: association by text-mining

A botulism that involves intoxication caused by botulinum neurotoxins (BoNTA or B) in infants, has_material_basis_in Clostridium botulinum A or has_material_basis_in Clostridium botulinum B, which are transmitted_by ingestion of bacterial spores, which then grow in the intestine and release toxins. The infection has_symptom constipation, has_symptom lethargy, has_symptom difficulty feeding, has_symptom swallowing, has_symptom ptosis, has_symptom loss of head control, and has_symptom muscle weakness. (Human Disease Ontology, DOID_0050354)

Genes (10):
SYT2 FBXW2 LY96 VAMP2 SYT1 RARA TYMP NKX2-1 NTS AVP
